Organism: Candida parapsilosis CDC317
Source: Gene Ontology annotations
Aspect: biological process
Evidence codes: IEA electronic annotation

Genes annotated directly (3):
- TPK1 (cAMP-dependent protein kinase catalytic subunit TPK1): acts upstream of or within, IEA
- CHS2: acts upstream of or within, IEA
- CHS8 (Chs8p): acts upstream of or within, IEA

GO term: chitin biosynthetic process
The chemical reactions and pathways resulting in the formation of chitin, a linear polysaccharide consisting of beta-(1->4)-linked N-acetyl-D-glucosamine residues.
Identifier: GO:0006031
Synonyms: beta-1,4-linked N-acetylglucosamine biosynthesis; beta-1,4-linked N-acetylglucosamine biosynthetic process; chitin anabolism; chitin biosynthesis; chitin formation; chitin synthesis
Parent terms: is a aminoglycan biosynthetic process; is a chitin metabolic process; is a glucosamine-containing compound biosynthetic process
